Gene-disease associations from all sources, text mining included, DisGeNET
Organism: Homo sapiens
Each line gives the genes, then the name.

GLI3, TP63, KCTD1 -> 3-4 finger cutaneous syndactyly
GLI3, HOXD13, SALL1, BHLHA9 -> 3-4 finger syndactyly
GJA1, HOXD13, PKD1, SALL1 -> 3-4 toe syndactyly
AUH, CUBN -> 3-@METHYLGLUTACONIC ACIDURIA, TYPE I
DNAJC19, TAZ, SERAC1 -> 3-@METHYLGLUTACONIC ACIDURIA, TYPE V
CHST3 -> 3-Beta-hydroxy-delta-5-C27-steroid dehydrogenase deficiency
HMGCS2, ACADSB, AUH, DHCR7, ACAD8 -> 3-Hydroxy-3-Methylglutaryl-CoA Synthase 2 Deficiency
HADH, TPP1, CFHR1, IGHG3 -> 3-Hydroxyacyl-CoA Dehydrogenase Deficiency
ALDH6A1, HIBADH -> 3-Hydroxyisobutyric aciduria
SERAC1 -> 3-METHYLGLUTACONIC ACIDURIA WITH DEAFNESS, ENCEPHALOPATHY, AND LEIGH-LIKE SYNDROME
TIMM50 -> 3-METHYLGLUTACONIC ACIDURIA, TYPE IX
HTRA2 -> 3-METHYLGLUTACONIC ACIDURIA, TYPE VIII
TMEM70, RYR1, SUCLA2, OPA3 -> 3-Methylglutaconic Aciduria Type IV
AUH -> 3-Methylglutaconic aciduria type 1
HMGCL, SERAC1, DNAJC19 -> 3-Methylglutaric aciduria
PHGDH -> 3-Phosphoglycerate dehydrogenase deficiency
MCCC1, MCCC2, MCC, PER2, MED17 -> 3-methylcrotonyl CoA carboxylase 1 deficiency
MCCC2 -> 3-methylcrotonyl CoA carboxylase 2 deficiency
DNAJC19 -> 3-methylglutaconic aciduria type 5
CLPB -> 3-methylglutaconic aciduria type 7
SERAC1, TAZ, AGK, OPA3 -> 3-methylglutaconic aciduria type IV with sensorineural deafness, encephalopathy and Leigh-like syndrome
WASHC5, CCDC22, DPH1, TBX1 -> 3C syndrome
GJA1, RTTN, HDAC8 -> 4-5 finger syndactyly
HOXD13, MYCN, RBBP8, TBX15 -> 4-5 toe syndactyly
HPD, TAT -> 4-Hydroxyphenylpyruvic aciduria
HPD -> 4-hydroxyphenylacetic aciduria
MRPS22 -> 46, XX Gonadal Sex Reversal
SRY, ZFY -> 46, XX true hermaphrodite
CBX2 -> 46, XY Sex Reversal 5
SOX3 -> 46,XX SEX REVERSAL 3
NR5A1, SOX3, SOX10 -> 46,XX SEX REVERSAL 4
LHCGR -> 46,XY Disorder of Sex Development Due To LH Defects
DHH -> 46,XY Gonadal Dysgenesis, Complete or Partial, DHH-Related
MAP3K1 -> 46,XY SEX REVERSAL 6
ZFPM2, ZFPM2-AS1 -> 46,XY SEX REVERSAL 9
NR5A1, CYP11A1, LHCGR -> 46,XY Sex Reversal 3
DMRT1 -> 46,XY Sex Reversal 4
SRY -> 46,Xy Gonadal Dysgenesis, Complete, Sry-Related
DHH -> 46,Xy Gonadal Dysgenesis, Partial, With Minifascicular Neuropathy
SRY -> 46,Xy True Hermaphroditism, Sry-Related
